Organism: Homo sapiens
Source: Probes & Drugs

Targets (4):
- CDC25A (cell division cycle 25A): biochemical pActivity 4.78
- CDC25B (cell division cycle 25B): biochemical pActivity 4.67
- CDC25C (cell division cycle 25C): biochemical pActivity 4.56
- DUSP3 (dual specificity phosphatase 3): biochemical pActivity 4.72

Compound: PD218199
